# rosette

Organism: Homo sapiens
Source: Harmonizome dataset TISSUES Text-mining Tissue Protein Expression Evidence Scores
Set type: tissue
Association: protein-tissue associations from automated text-mining of biomedical literature
Measurement: association by text-mining

A cluster of leaves in crowded circles or spirals arising basally from a crown, as in the dandelion, or apically from an axis with greatly shortened internodes, as in many tropical palms. (BRENDA Tissue and Enzyme Source Ontology, BTO_0001201)

Genes (287):
HSPE1, CD2, ENO2, SYP, CD79A, CD99, B3GAT1, CR1, OAT, CREB3L2, CFI, TMPO, ACP3, IL2, CD58, CHGA, SAG, EWSR1, FCGR1A, CD5, FANCB, ALB, SOX1, NCAM1, GUSB,
CD4, NES, DNTT, LYZ, CHL1, CD8B, SCARB2, CD36, GFAP, SIGLEC10, MST1R, OLFM2, CREB3L1, B2M, SCARB1, PNP, NRL, FUS, THY1, CFH, RHO, FLI1, TTYH1, HLA-A, ABO,
ELF2, FAF2, ADA, SKIDA1, PAX6, MBP, TBCD, CD1A, IL2RA, FTH1, PSG8, FTL, HLA-DRB1, NAA15, CRB1, RBP3, MAP2, NR2E3, RFC1, ICAM1, CRB2, KIAA1549, SHROOM3, FCGR2A, ZNF346,
ATP6V1H, CD22, PIGT, EIF3M, CR2, ZACN, REXO2, TF, VCL, OLIG2, CD19, CD7, GYPE, ATP6V1F, ROS1, SRC, LARP1, FCER2, FUT4, SLC25A28, FN1, ATP6V1E1, HCK, MYCN, CT45A1,
TXN, RHD, CD6, PALS1, OTX2, CD9, SHH, AFP, PTPRC, C3, CD34, AGAP2, CFP, RNASE2CP, ATP6V0D1, ASRGL1, NONO, MPDZ, PIGH, IMPG1, CDH2, SFI1, KRT7, TG, CD59,
RHCE, NT5E, AGFG2, POLR1A, MGAM, TFRC, MGAT4C, TMSB4X, MATN3, CXCL3, CRP, LATS1, SNRPA1, CENPV, ALPG, ALPL, ABCA4, ORC3, ALPP, IL3, RPE65, CSN1S1, KDELR1, MPO, ITGB2,
NDUFAB1, ITGAM, AKAP17A, BCL6, HTR1E, INS, IFNA1, CYLD, RLBP1, CNTN2, ETV6, CHAT, SHE, SIK1, KRT20, RBFOX3, TAMALIN, LTF, PZP, PYCR1, BHLHE23, NOTCH1, CSF2, HLA-B, FCGR3A,
BTAF1, CTTN, ROM1, ITGAL, TP53, AGPS, TTR, SELP, MREG, GYPC, SARNP, INPP1, RDH8, PALLD, PAX7, ESCO2, RSPO3, SCGB1D1, CALB2, IFT122, CRB3, SDSL, MB, FGF2, FOXG1,
CAMTA1, TH, DBNL, CD33, EPX, ETFA, MIB1, SEPTIN4, WT1, FURIN, GYPA, ABI3, MAGEC1, NAALAD2, COBL, ASB2, C5AR1, CDKN2A, SOX2, PRPF3, CLPX, INPP5B, GADD45G, HLA-E, MPP3,
CXCL13, MCCC1, IL1A, HRG, GOT1, NBPF10, TNF, CACNB4, LMX1A, MED25, PIGG, CXCL9, CD44, TMEM132D, DDB1, MIXL1, CD55, NPB, RNF25, NTSR1, MCM8, NANP, CNN1, TRAC, SELPLG,
APRT, ERH, LHX2, SNW1, MNX1, GLUL, FGF5, IFNG, TIGAR, OAF, PCNA, RPL7A, GOT2, CD46, TMX1, PFKFB1, NEUROD1, SERPINA9, SARDH, ADGRL3, S100P, LINS1, PACSIN1, DNAH8, ZBTB17,
EIF5, CCT4, RAB18, ANGPT4, FOXA2, TP53BP2, PRLH, GPR176, GJC3, SPEG, IL5, LPCAT1
